# PMC4661210 F3

Organism: Homo sapiens
Source: Enrichr library PFOCR Pathways 2023
Set type: genes read from a pathway figure of a published paper
Resource: https://pfocr.wikipathways.org/

Genes (13):
- ABCC2 (ATP binding cassette subfamily C member 2)
- ABCC3 (ATP binding cassette subfamily C member 3)
- ABCC4 (ATP binding cassette subfamily C member 4 (PEL blood group))
- ABCC6 (ATP binding cassette subfamily C member 6)
- ABCG2 (ATP binding cassette subfamily G member 2 (JR blood group))
- CES1 (carboxylesterase 1)
- CES1D
- EPHX1 (epoxide hydrolase 1)
- GCLC (glutamate-cysteine ligase catalytic subunit)
- GCLM (glutamate-cysteine ligase modifier subunit)
- HMOX1 (heme oxygenase 1)
- KEAP1 (kelch like ECH associated protein 1)
- SRXN1 (sulfiredoxin 1)

Study: PMC4661210
